Gene list: regulation of ubiquitin-dependent protein catabolic process
Species: Homo sapiens
Database: Harmonizome dataset GO Biological Process Annotations 2023
Description: Any process that modulates the frequency, rate or extent of protein ubiquitination involved in ubiquitin-dependent protein catabolic process. (Gene Ontology, GO_2000058)
Link: http://amigo.geneontology.org/amigo/term/GO_2000058
Set type: biological process
Association: gene-biological process associations from curated gene annotations
Measurement: association by literature curation

Genes (43):
PDCL3 SMURF1 UBQLN4 AXIN1 PYHIN1 UFL1 RPL11 RNF139 UBE3A RAD23A ARAF FBXW7 HIPK2 XPO1 CDK5RAP3 LAPTM5 PTK2 COMMD1 PTK2B PTEN QRICH2 LATS1 TAF1 RPL5 FOXF2
CLU CCDC22 CSNK2A2 NUB1 TRIM39 RAD23B PML HFE GNA12 DESI1 GLMN RPL17 CSNK2A1 MAGEF1 RPS7 L3MBTL3 CAV3 SGTA
